Organism: Homo sapiens
Source: Enrichr
Each entry lists genes read from a pathway figure of a published paper.

PMC5063567 F2: CD4, TEF, MIF, PTEN, CTLA4, AHR
PMC5064021 F9: IL4R, IL10, ARG1, IRF4, LAMTOR1, STAT6
PMC5064167 F1: MEF2A, SRC, MEF2C, BDNF, NGF
PMC5064220 F7: ZEB1, SP1, ZEB2, JUN, BCL2, KRAS
PMC5064990 F3: INS2, INSR, RHEB, BAD, TSC2, GRB2, INS, MTOR
PMC5067249 F1: CYP27A1, CYP7B1, CYP46A1, CYP7A1, CYP8B1, CYP39A1
PMC5067332 F1: INS2, EGF, ROCK1, ROCK2, PDK1, INS
PMC6491380 F9: CDS1, CD151, CD83, CD9, PTEN, TSC2, TSC1, PDK1
PMC5067484 F1: CRKL, GSK3B, DAB1, CDH2, CRK, VLDLR, MTOR
PMC5067666 F11: MYB, BIN2, ERF, AGO1, BAK1, NFYA
PMC5069093 F1: SCARB2, MYD88, UNC93B1, MAL, TLR9, TLR8, TLR7, TLR4
PMC5069291 F2: APP, GSK3B, PPARA, APC, LRP6, LRP5
PMC5069446 F2: HDAC4, IRS1, ID1, DROSHA, MTOR, MDM2
PMC5069610 F2: DRAM1, GSK3B, MYC, NMI, ATM, MDM2
PMC5070717 F2: GSK3B, TBK1, TRAF6, IRF3, TRAF3, TAB2, TAB1, TLR3
PMC5070725 F1: WNT6, WNT10B, WNT10A, TSC2, TSC1, EZH2
PMC5070770 F8: LEF1, NOTCH1, JAG1, TLE2, HEY1, HES1
PMC5070917 F1: LYN, SYK, BTK, BLNK, PLCG2
PMC5071109 F4: TOPBP1, RAD17, REV1, ATR, ATRIP
PMC5071175 F4: RAC1, ROR2, DAAM1, CDC42, MARK2
PMC5071578 F5: TGFB1, IGFBP3, S100A11-PS, CXCL16, TSN, S100A11
PMC5072284 F6: SKI, FH, CAD, COMT, FLNB, CS
PMC2793058 F10: IRF1, STAT1, TYR, JAK1, CFTR
PMC5072731 F8: MYD88, ENDOG, MAX, BAX, CASP3, ATM
PMC5074868 F8: MYD88, HSF1, TRAF6, NLRP3, TLR4
PMC5075711 F1: IRS1, BRCA1, EGFR, IGF1R, MDM2
PMC5075921 F4: IL1A, MAP3K1, TGFA, IGF1, MAP3K7
PMC5076460 F4: CREBBP, RB1, DNAJC3, MB, PRKCB, PIK3CD, F3
PMC5076460 F6: CREBBP, RHOA, MB, MYL3, RHOH
PMC5076471 F1: PPIP5K1, PPIP5K2, IP6K2, IP6K1, IP6K3
PMC5076476 F2: MAVS, TBK1, TRIM25, PTMS, ATG5
PMC4931665 F1: CXCL12, CD40, LTBR, TNF, KRAS, MMP9, RELB, CD44
PMC5334258 F3: SNX1, CDH1, NOSTRIN, VPS35, SCRIB
PMC5078034 F8: CDK6, CDK4, CDK2, BCL2, BAX, ATR, MDM2
PMC5078051 F6: PLK1, PAX8, BCL2, TP53, FOXM1, AURKB
PMC5079267 F1: GRK2, GRK1, GRK4, GRK5, MSN
PMC5356509 F2: BAD, XIAP, TRADD, BAX, FADD
PMC6966539 F2: ABCA1, PFKL, G6PD, TIGAR, SCO2, G6PDX, F2, PDK2
PMC5081415 F4: CPS1, ZNF2, UXS1, URAD, NRG1, CCR4, PLB1
PMC5081730 F1: BTC, AREG, EGFR, EREG, BMP15, GDF9

Collection: PFOCR Pathways 2023
